Organism: Homo sapiens
Source: DSigDB
Evidence: PubChem bioassay activity

Targets (2):
- PPARG (peroxisome proliferator activated receptor gamma)
- NR1H4 (nuclear receptor subfamily 1 group H member 4): Potency 16.7842 uM

Compound: Oxycinchophen
